GO term: response to toxic substance
Species: Escherichia coli K-12
Database: Gene Ontology annotations
Description: Any process that results in a change in state or activity of a cell or an organism (in terms of movement, secretion, enzyme production, gene expression, etc.) as a result of a toxic stimulus.
Identifier: GO:0009636
Parent terms: is a response to chemical
Child terms with annotated genes: cellular response to toxic substance (41); detoxification (87)
Aspect: biological process
Evidence codes: EXP inferred from experiment; IDA direct assay; IEA electronic annotation; IEP expression pattern; IGI genetic interaction; IMP mutant phenotype; NAS non-traceable author statement

Genes annotated directly (21):
- acrA (multidrug efflux pump membrane fusion lipoprotein AcrA): acts upstream of or within, EXP PMID:7651136
- acrB (multidrug efflux pump RND permease AcrB): involved in, IGI with EcoCyc:EG11703 PMID:7651136; IEA
- acrD (multidrug efflux pump RND permease AcrD): involved in, IMP PMID:12937021; IEA
- acrF (multidrug efflux pump RND permease AcrF): involved in, IEA
- cusA (copper/silver export system RND permease): involved in, NAS PMID:12813074
- cusB (copper/silver export system membrane fusion protein): involved in, NAS PMID:12813074
- cusC (copper/silver export system outer membrane channel): involved in, NAS PMID:12813074
- cusF (copper/silver export system periplasmic binding protein): involved in, NAS PMID:12813074
- ecnA (entericidin A lipoprotein, antidote to entericidin B): involved in, IEA
- ecnB (bacteriolytic entericidin B lipoprotein): involved in, IEA
- efeO (Fe(2(+)) transport system protein EfeO): acts upstream of or within, IMP PMID:20128927
- emrA (multidrug efflux pump membrane fusion protein EmrA): acts upstream of or within, IMP PMID:1409590; IEP PMID:7730261
- emrB (multidrug efflux pump membrane subunit EmrB): involved in, IMP PMID:1409590; IEP PMID:7730261
- kefC (K(+) : H(+) antiporter KefC): acts upstream of or within, IMP PMID:2192231
- mdtE (multidrug efflux pump membrane fusion protein MdtE): acts upstream of or within, IMP PMID:11566977; IMP PMID:11914367 | involved in, IEA
- mdtF (multidrug efflux pump RND permease MdtF): acts upstream of or within, IMP PMID:11566977; IMP PMID:11914367 | involved in, IEA
- ridA (enamine/imine deaminase, redox-regulated chaperone): acts upstream of or within, IDA PMID:25517874
- tolC (outer membrane channel TolC): acts upstream of or within, IMP PMID:4933702
- ycbX (6-N-hydroxylaminopurine resistance protein): acts upstream of or within, IMP PMID:18312271
- yedA (putative transporter YedA): acts upstream of or within, IMP PMID:20921376
- yiiM (6-hydroxyaminopurine reductase): involved in, IMP PMID:18312271

Complexes and other annotated entities (1):
- Cus cation efflux complex: involved in, NAS PMID:12813074

Further genes annotated to more specific terms (73):
- efeB (heme-containing peroxidase/deferrochelatase)
- mdtI (multidrug/spermidine efflux pump membrane subunit MdtI)
- yeaE (methylglyoxal reductase YeaE)
- ydeI (BOF family protein YdeI)
- mdfA (multidrug efflux pump MdfA/Na(+):H(+) antiporter/K(+):H(+) antiporter)
- frmA (S-(hydroxymethyl)glutathione dehydrogenase)
- katE (catalase HPII)
- punC (purine nucleoside transporter PunC)
- emrE (multidrug/betaine/choline efflux transporter EmrE)
- btuE (thioredoxin/glutathione peroxidase BtuE)
- ahpC (alkyl hydroperoxide reductase, AhpC component)
- ccp (cytochrome c peroxidase)
- sad (succinate semialdehyde dehydrogenase (NAD(P)(+)) Sad)
- bcp (thiol peroxidase)
- emrY (tripartite efflux pump membrane subunit EmrY)
- hchA (protein/nucleic acid deglycase 1)
- mdtA (multidrug efflux pump membrane fusion protein MdtA)
- yhbO (protein/nucleic acid deglycase 2)
- gloB (hydroxyacylglutathione hydrolase GloB)
- ybhS (ABC exporter membrane subunit YbhS)
- gor (glutathione reductase (NADPH))
- mdtN (putative multidrug efflux pump membrane fusion protein)
- yfeX (porphyrinogen peroxidase)
- katG (catalase/hydroperoxidase HPI)
- cybB (superoxide oxidase)
- yeiG (S-formylglutathione hydrolase/S-lactoylglutathione hydrolase)
- sodC (superoxide dismutase (Cu-Zn))
- mdtJ (multidrug/spermidine efflux pump membrane subunit MdtJ)
- macA (ABC-type tripartite efflux pump membrane fusion protein)
- ygiW (BOF family protein YgiW)
- gabD (succinate-semialdehyde dehydrogenase (NADP(+)) GabD)
- osmC (osmotically inducible peroxiredoxin OsmC)
- macB (ABC-type tripartite efflux pump ATP binding/membrane subunit)
- acrZ (multidrug efflux pump accessory protein AcrZ)
- ybhR (ABC exporter membrane subunit YbhR)
- mtn (5'-methylthioadenosine/S-adenosylhomocysteine nucleosidase)
- sodA (superoxide dismutase (Mn))
- emrK (tripartite efflux pump membrane fusion protein EmrK)
- tpx (lipid hydroperoxide peroxidase)
- yihU (3-sulfolactaldehyde reductase)
- sodB (superoxide dismutase (Fe))
- gloA (lactoylglutathione lyase)
- hcp (protein S-nitrosylase)
- crcB (F(-) channel)
- hmp (nitric oxide dioxygenase)
- mdtC (multidrug efflux pump RND permease subunit MdtC)
- mdtM (multidrug efflux pump/bile salt:H(+) antiporter/Na(+):H(+) antiporter/K(+):H(+) antiporter)
- mdtG (efflux pump MdtG)
- dkgA (methylglyoxal reductase DkgA)
- trxB (thioredoxin reductase)
- paoB (aldehyde dehydrogenase, FAD-binding Fe-S subunit)
- paoC (aldehyde dehydrogenase, molybdenum cofactor-binding subunit)
- adeD (adenine deaminase)
- bcr (multidrug efflux pump Bcr)
- gpr (L-glyceraldehyde 3-phosphate reductase)
- mdtL (efflux pump MdtL)
- ahpF (alkyl hydroperoxide reductase, AhpF component)
- yajL (protein/nucleic acid deglycase 3)
- frmB (S-formylglutathione hydrolase FrmB)
- dkgB (methylglyoxal reductase DkgB)
- acrE (multidrug efflux pump membrane fusion lipoprotein AcrE)
- emrD (multidrug efflux pump EmrD)
- zntA (Zn(2(+))/Cd(2(+))/Pb(2(+)) exporting P-type ATPase)
- CopA(Z)
- mdtB (multidrug efflux pump RND permease subunit MdtB)
- ybhF (ABC exporter ATP binding subunit YbhF)
- gdx (guanidinium exporter)
- ccmC (cytochrome c maturation protein C)
- paoA (aldehyde dehydrogenase, Fe-S subunit)
- cueO (multicopper oxidase CueO)
- dsdA (D-serine ammonia-lyase)
- mdtK (multidrug efflux pump MdtK)
- gldA (L-1,2-propanediol dehydrogenase/glycerol dehydrogenase)
